# Brain expression cluster 29: Forebrain - Mixed function

Organism: Homo sapiens
Source: Human Protein Atlas

Genes (202):
ABCA13 ABHD17C ABI1 ADAD2 ADGRG2 ADRA1A AEBP2 AFF2 ALDH1A2 ALPK1 ANGPTL1 ANXA8 APOBEC4 ARC ARPC2 ATP7B ATP8B4 BCAS4 BDNF BHLHA15 BHLHE22 C14orf132 C1QL2 C1QTNF9 C1QTNF9B
C8orf34 CCDC70 CD24 CDK9 CDRT15L2 CEMIP2 CENPW CHCHD6 CHD3 CHRNA1 CHST13 CHST9 CLMB CNIH2 COL25A1 COL4A1 COL4A2 COL5A2 COL6A3 CSMD3 CSNK1G1 CSNK2A3 CTXND1 CYP8B1 DAPK1
DCLK2 DNAL1 DOC2B DPY19L3 DUSP2 DUSP4 DYRK2 EGR2 ENSG00000267335 EXT1 FAM131A FAM149A FAM151B FAM236A FAM241B FGD1 FGF13 FGF8 FIBCD1 FILIP1 FNDC1 FOSL2 FST G6PC2 GALNT18
GINS2 GLB1L2 GPD2 GRIA1 GRIK5 HRK IGFN1 IGKV2D-24 IGKV2D-26 IGKV2D-28 IGSF10 IL27RA IL34 INHBA ITGA7 ITGA8 KCNG2 KCNN2 KCTD13 KIAA1671 KIFC1 KLF10 KSR1 LCN1 LMOD2
LOC112694756 LOC128125816 LRP12 LRRC27 LY6E MAS1 MCOLN3 MGAT4B MIPEP MORC1 MTMR1 MYH2 MYH4 MYPN NAF1 NDUFC2-KCTD14 NEK10 NEURL1B NEUROG2 NEUROG3 NME7 NOCT NOL9 NPTX2 NPTXR
NPY2R NR3C2 NR4A3 NRIP3 NRP1 OCIAD2 ORAI2 P2RX2 PALS2 PARD6G PARP8 PCDH20 PDYN PGA3 PIM2 PKP2 PLA2G4D PLPPR2 PLPPR5 PNO1 POMT1 PPM1E PRKCA PRR7 PSMG1
PTGFR PTGR1 PTTG1 RALGPS2 RAP2B RFX3 RHPN1 RIN1 RND3 RRAS2 RSPO3 RTP5 RUFY4 SAMD3 SCART1 SDK1 SEMA5A SFRP2 SH3RF1 SIM2 SIPA1L3 SKA3 SLC16A2 SLC1A1 SLC24A3
SLC47A1 SLC4A7 SLITRK3 SMTNL2 SPATA31C1 SPATA31C2 SPATA31E1 SRC STAP1 SUSD4 SYDE2 SYTL5 TBC1D28 TBX5 TCF21 TG THOC3 TIPE3 TMEM198 TMT1B TRAF3 TRAV39 TRHR TTC39C TYW2
ZFTA ZNF71
